Organism: Rattus norvegicus
Source: miEAA, miRWalk GO mature

microRNAs (1):
rno-miR-144-3p

microRNA set: GO0043552 positive regulation of phosphatidylinositol 3 kinase activity
